TG(18:1(9Z)/20:2n6/18:4(6Z,9Z,12Z,15Z))
Homo sapiens, Harmonizome dataset HMDB Metabolites of Enzymes

Link: http://www.hmdb.ca/metabolites/HMDB50055
Set type: metabolite
Association: protein-metabolite associations by manual literature curation
Measurement: association by literature curation

Genes (34):
DGAT2, LIPE, CETP, PNPLA4, CPT2, MTTP, PLB1, LPL, P4HB, CPT1B, PNLIPRP2, APOC3, PNLIP, LIPG, PNLIPRP1, APOA5, SLC27A1, MGLL, CES1, CD36, DGAT1, MOGAT2, APOA4, PNPLA3, APOB,
CPT1A, LIPC, LIPF, APOE, LIPA, APOA1, MOGAT1, MOGAT3, CEL
